Organism: Mus musculus
Source: Enrichr library Allen Brain Atlas
Set type: genes expressed above or below the brain average in a brain structure
Resource: http://www.brain-map.org/

Up-regulated or higher (301):
Shisa6 Lin7c Prox1 Ndufv3 Sh3gl1 Hnrnpm Cbx5 Setd2 Uhrf2 Dennd2b Shprh Thbs3 Plk5 Nhsl1 Kcng3 Arsb Fyn Mindy3 Lrrn2 Chid1 Nop58 Sltm Rreb1 Rnf114 Ezh1
Zfp90 Tpst1 Clstn2 Tsc2 Gmppa St6galnac3 Il1rap Ehd3 Prkag2 Slk Abi1 Zhx2 Trrap Vwa3b Galnt17 Foxk1 Ahcyl2 Med13 ZNF292 Vmp1 Mfap3 Cttn Stxbp6 Asphd2 Ppib
Rhob Zmym4 Actr3 C1ql2 Arhgap39 Pitpnm2 Rpusd3 Gabrr2 Rogdi Arhgef25 St7 Nfia Lrrtm4 Pygo1 Ippk Ncor1 Htr4 Elk1 Stim2 Cdc26 Nsa2 Or52b4 Gnaq Cdh9 Tnrc6c
Pkd1 Tead1 Morc3 Kctd3 Nrg2 Chmp2a Rnf10 Dnajc17 Ap3b1 Tkfc Trim2 Camkk1 Tdo2 Plekha2 Snrnp40 Map3k12 Ccbe1 Dsp Ddx55 Ncor2 Kctd6 Zbtb20 Nprl3 Mrtfa Zfpm2
Ppfia2 Slc6a15 Bop1 Pla2g5 Gpc4 Dyrk1a Crlf1 Cdk4 Cul9 Kctd4 Mfsd2a Nmt1 Rps7 Sntg1 Sh3bp5 Colgalt1 Hdac1 Gorasp2 Anxa11 Lats2 Ip6k2 Rfx3 Btbd9 Rps10 Tmem150c
Btbd3 Baz1b Anxa6 Lman2l Ehd1 Fbxo41 B4galt4 Siral2 Mmd2 Dvl1 Setd5 Nr3c2 Kptn Trps1 Cpsf6 Slc4a7 Lingo2 Rasl11a Hipk1 Map3k4 Stc2 Orai2 Pabpc1 Ppp1r10 Wipi2
Pcdh20 Glis3 Cyp7b1 Pa2g4 Becn1 Arid1b Ppp6r3 Yipf1 Sipa1l2 Tnr Mri1 Rerg Rps15a Wdr12 Yme1l1 Xpr1 Rras2 Il1r1 Pip5k1a Mbd5 Add3 Fam114a2 Cdk12 Gse1 Prdm5
Ube2g2 Mpdz Sdcbp Tada1 Epha7 Pcgf6 Srek1 Slc39a6 Slc44a5 Nr4a3 Sorbs1 Lct Nfe2 Cacna1h KIAA2022 Gng2 Usp47 Rasl10a Tmcc1 Iqgap2 Nrp1 Sri Lrp1b Dock10 Hnrnpab
Ipo13 Tnfaip8l3 Upf1 Mtmr12 Pik3ip1 Psma1 Lyst Auts2 Mapk3 Vps26c Mpv17 Zhx1 Ralgapa2 Ntf3 Cog4 Shkbp1 Ak5 Epn2 C21ORF91 Rbm15 Dars1 KIAA0247 Zcchc7 Lhfpl2 Rlf
Kcnj6 Nup188 Fat4 Ppp1r13b Fau Kdm2a Bhlhb9 Srsf10 Psme3 Cdc23 Rchy1 Dcc Clock Eif4e3 Tomm34 Dhx33 Ramp2 Ifi204 Ankrd46 Cblb Syt17 Eapp Ccdc85a Smoc2 Dyrk1b
Qrich1 Pdlim5 Cys1 Sybu ZNF189 Tnfrsf25 Mrps26 Ak4 Srsf1 Cramp1 Spns2 Cyth1 Tmed9 Rere Npy2r C1ORF21 Clvs2 Pip5k1b Lonrf3 Rpl22 Elp2 Med12l Mmp16 Myef2 Mta2
Pim2 Sipa1l3 Pdia3 Crispld1 Actl6b Aff4 Edem2 C19ORF52 Sugp2 Tmem108 Tardbp Metap1d Dscaml1 Carmil1 Vps13c Kbtbd7 Cbfb Cpsf7 Rack1 Rplp0 Nadk Vps13b Sema5a Tle1 Gdf1
Zkscan1

Down-regulated or lower (300):
Galnt12, Myot, Tapbp, Bmx, Ltbp3, Trim66, Grm3, Rgs17, Kirrel1, Arhgef15, Unc5b, Paip2b, Asb15, Spp1, Glb1l, Pdcd11, Fgfr2, Dct, Ache, Mag, Mmrn2, Efna5, Sgpp2, Pik3c2b, Ntm,
Tph1, Nynrin, Rabif, Fa2h, ZNF208, Cdyl2, Tmem63a, Rasgrp2, Lrrc49, Deptor, Dlx5, C4ORF33, Nlrc4, Sema6a, Lrig1, KIAA0930, Rassf2, Yars2, St8sia1, Col24a1, Vat1l, Cldn11, Pappa2, Bcl2, Plcb4,
Nsun6, Dusp10, Ugt8a, Cryab, Angpt1, Htr1b, Abca2, Tpbg, Igsf21, Hjurp, Klhl14, Slc8a3, Odf4, Eml1, Prr5l, Adamtsl3, Kank4, Nap1l5, S100b, Hoxd8, Trpm2, Entpd3, Got1l1, Mab21l1, Kcnt1,
S100a10, Sv2c, Ebf3, Hs6st2, Ehd4, Plcd4, Sema3f, Plp1, Atp1b3, Enpp2, SERPINB1, Itga2b, Adamtsl2, Angptl3, Sik3, Pip5kl1, Rcan2, Ret, Coro6, Epm2a, Adamts4, Enpp6, Hoxc6, Fbxo3, Tifa,
Gpr6, Plaat1, Chrm2, Tpra1, Rnase6, Sema3a, Myh14, Alms1, Slc20a1, Arhgef10, Tppp3, Arhgef10l, Prr18, Hivep1, Adamts16, Atg16l2, Catsper2, P2ry14, Adss1, Esrrg, Abhd4, Kif5a, Gjc3, Minar1, Mapk6,
Fhod3, Ethe1, Pacs2, Slc38a1, Tacr3, Igsf9b, Kctd9, Bmp5, Ttyh2, Pld1, Hlx, Plekhh1, Oprl1, Tmem185a, Gria4, Myc, Arhgap36, Etfrf1, Apc2, Chchd10, TAS2R41, Map2k6, Rasa4, Elmo1, Eppk1,
Fggy, Msl1, Myo10, Jam3, Gpr153, Gtf2ird1, Foxj1, Cdh7, Gap43, Tfpi, Kcnj10, Ncoa7, Eif5a2, Elovl1, Cdhr3, Gltp, Pbx3, Maob, Ehd2, Hcn2, Jup, Nrsn2, C16ORF54, Amy2b, Tbc1d4,
Polk, Sc5d, Dpp10, Epha8, Abcb9, Col16a1, Podxl2, Vegfb, Itgb4, Rnf152, Glrb, Gatm, Plk3, Grb10, Adgrg2, Rhog, Thtpa, Mbp, Lhx5, Isyna1, Osbpl9, Gpx3, Plcxd2, Ttc39a, Gabrq,
Mapk12, Dhrs13, Syce1, Ankfn1, Samd4, Lhfpl3, Ndrg1, Rap2c, Aspa, Tmem65, Slc12a3, Tmem163, Slc7a10, Hes7, Lgr5, Vat1, Cdh18, Pcdh11x, Pnpo, Htr2c, Ppp1r14a, Traf5, Th, Whrn, Cdc42ep3,
Cacna2d2, Kazn, Akap12, Kctd8, Ttc7, Resp18, Npc1, Cacng5, Txndc17, Asah2, Fam20c, Mog, Syt2, Phactr4, Brca1, Prokr2, Gabra3, Rnd1, Astn2, Dip2a, Tmem94, Slc6a11, FAM205A, Hip1r, Sh2d1b1,
Dennd2c, Slc17a6, Zdhhc9, Mrgprx2, Ptgds, Sorcs1, Tshz2, Mobp, Anxa5, Mrpl19, Nme5, Antkmt, Utrn, Atmin, Eml2, mt-Nd3, Nova1, Hhatl, Scn4b, Kcnh8, Slc6a9, Cit, Lrrc8a, Abcc12, Cntn2,
Coro2a, Rpa2, Hmgb4, Slc30a9, Irx3, Rab31, Blvra, Crot, Mcf2, Arl2, Ankrd2, Cmtm5, Pvalb, Gimap8, Bend5, Glra1, Adora3, Lrrc27, Hsf4, Acap1, Kcnmb1, Prune2, Pigz, Inpp5f, Septin4

Gene set: Dentate gyrus, polymorph layer
